Organism: Mus musculus
Source: Gene Ontology annotations
Aspect: cellular component
Evidence codes: IBA biological aspect of ancestor; IEA electronic annotation; ISO sequence orthology

Genes annotated directly (3):
- Dek (DEK proto-oncogene): part of, IBA; IEA; ISO
- Myo1c (myosin IC): part of, ISO
- Sf3b1 (splicing factor 3b, subunit 1): part of, ISO

Genes annotated directly: part of, IEA; ISO (5):
- Baz1b (bromodomain adjacent to zinc finger domain, 1B)
- Ddx21 (DExD box helicase 21)
- Ercc6 (excision repair cross-complementing rodent repair deficiency, complementation group 6)
- Mybbp1a (MYB binding protein (P160) 1a)
- Smarca5 (SNF2 related chromatin remodeling ATPase 5)

GO term: B-WICH complex
A chromatin remodeling complex that positively regulates histone H3 acetylation, in particular H3K9, by recruiting histone acetyltransferases to rDNA gene regions. Located in the nucleolus where it assembles on RNA Polymerase I (Pol I) and possibly on RNA Polymerase III (Pol III) promoter and coding regions during early G1 phase and activates the post-initiation phases of Pol I transcription. May also activate RNA Polymerase II (Pol II) gene transcription. In mammals, B-WICH contains the WICH complex core of BAZ1B and SMARCA5, additional protein subunits and possibly rRNAs. Although it contains several catalytic subunits it is not clear which functions are carried out by the complex itself.
Identifier: GO:0110016
Parent terms: is a SWI/SNF superfamily-type complex; part of nucleolus
